# store-operated calcium channel activity

Organism: Drosophila melanogaster
Source: Gene Ontology annotations
Aspect: molecular function
Evidence codes: IBA biological aspect of ancestor; IDA direct assay; IMP mutant phenotype; NAS non-traceable author statement

A ligand-gated ion channel activity which transports calcium in response to emptying of intracellular calcium stores.

Genes annotated directly (5):
- Orai (orai): enables, IDA PMID:16645049; IDA PMID:16921383; IMP PMID:17293345; IBA
- RyR (Ryanodine receptor): enables, NAS PMID:33838722
- trp (transient receptor potential): enables, IBA
- Trpgamma (Transient receptor potential cation channel gamma): enables, IBA
- trpl (transient receptor potential-like): enables, NAS PMID:12386938; IBA

Complexes and other annotated entities (1):
- Calcium release-activated calcium channel: enables, IDA PMID:16921385

Identifier: GO:0015279
Parent terms: is a calcium channel activity
